# ALG9

Organism: Homo sapiens
Source: Enrichr library BioPlex 2017
Set type: proteins that physically interact with the named protein or belong to its complex
Resource: http://bioplex.hms.harvard.edu/

Genes (27):
- ADGRG5 (adhesion G protein-coupled receptor G5)
- ASIC4 (acid sensing ion channel subunit family member 4)
- ATP1B3 (ATPase Na+/K+ transporting subunit beta 3)
- CHRND (cholinergic receptor nicotinic delta subunit)
- CHST6 (carbohydrate sulfotransferase 6)
- ENPP6 (ectonucleotide pyrophosphatase/phosphodiesterase 6)
- GABRA3 (gamma-aminobutyric acid type A receptor subunit alpha3)
- GABRE (gamma-aminobutyric acid type A receptor subunit epsilon)
- GGT7 (gamma-glutamyltransferase 7)
- GRIA3 (glutamate ionotropic receptor AMPA type subunit 3)
- HTR3A (5-hydroxytryptamine receptor 3A)
- HTR3C (5-hydroxytryptamine receptor 3C)
- IL17RC (interleukin 17 receptor C)
- KCNK16 (potassium two pore domain channel subfamily K member 16)
- MPPE1 (metallophosphoesterase 1)
- NCEH1 (neutral cholesterol ester hydrolase 1)
- NRROS (negative regulator of reactive oxygen species)
- PNLDC1 (PARN like ribonuclease domain containing exonuclease 1)
- SCNN1D (sodium channel epithelial 1 subunit delta)
- SLC17A2 (solute carrier family 17 member 2)
- STS (steroid sulfatase)
- TCTN2 (tectonic family member 2)
- TMED6 (transmembrane p24 trafficking protein 6)
- TMPRSS12 (transmembrane serine protease 12)
- TMPRSS3 (transmembrane serine protease 3)
- UPK1A (uroplakin 1A)
- ZACN (zinc activated ion channel)
